Organism: Homo sapiens
Source: Harmonizome dataset DisGeNET Gene-Disease Associations
Set type: disease
Association: gene-disease associations curated from genetic association studies
Measurement: genetic association by data aggregation from genome-wide association and other genetic association studies

Genes (2243):
ATF1 ZBTB35 CYP27A1 HP ANGPT2 H4C4 HRG UHMK1 MAPK11 IL11 TRIM13 CCN4 ATP6V0A2 STS CNTF SOCS6 PYGO2 NGB DYNC2H1 IFNA13 ROCK2 TRAF1 CBL BTG1 CYBB
AMH FOS ESPL1 CDK18 FABP7 TRIM24 ABCG2 SMAD7 FDPS PGR H4C8 PTPRF NUP62 CXCL11 PTGDS CEBPD NUDT1 ACTG1 DST BAD ELK4 ULK3 UNG PSMC6 EIF4EBP1
CD163 EFEMP1 DSC3 PREX1 CRIPTO3 GFAP GRIA4 HK2 CEACAM7 PLEK SLC39A9 INPPL1 BMP7 MRTFA BUB1B SUB1 MVP TNFSF12 NOLC1 FABP4 SOAT1 ATG9A NDUFA13 RELA NREP
S1PR5 MXD3 GLB1 DUOX1 NTN4 HIF1A NEO1 ITGAE TPI1 RASL10A PLK5 SERPINE2 SATB1 MAST2 NCOR2 SLC7A4 SLFN11 EGFLAM PARP3 HIPK2 DBT EIF5A HRAS FKBP5 DUSP2
NCR3 PRNP CCT3 CAMK2B PRKD1 CD34 STAT5A PDIA6 TUSC1 DKK3 HECTD1 HIF1AN VGF IKBKE LASP1 DAP3 C6orf47 CYGB CKB NXT1 GADD45A SOD1 AMFR NGF MRGPRX1
NDRG4 HOXB6 EPHA3 TLK2 SLIT2 NF1 PCDH10 PTPN12 KLK6 OIP5 SLC1A3 HDAC3 PARG TFPI2 GAS1 ABCC5 HMGA1 ITGA5 IL20 DRD2 BIRC6 RB1 ADCYAP1R1 CREB3L2 DLG3
GATA6 CELF2 GPR55 CD14 RUNX2 GAB2 BCAN SYT1 MKNK2 RRM2 SGTA AGRP MRPL41 NLRP12 HMOX2 KCNH4 IER3 TRAM1 RIOX1 EEF2K KIF11 CTNNB1 CYP17A1 GTF2H1 DIRAS3
APP UBA3 SYBU EMP1 ACP3 TUBGCP2 SLC2A4RG AKR1B10 CDC14B TRADD BHLHE22 STAG2 CCL3 SLC9A9 IDH2 ABCB1 PAPOLA COPS6 VANGL1 SEMA6B PRDX2 CHTOP EIF5A2 TRPM8 CD160
RUNX3 CDH1 SH3GL2 PPP1R13B PRSS55 TAC1 CD164 TUSC3 H4C14 PPP1R13L LIMK1 MYC GLUD1 MAPK8 TET1 WBP2 LDHA NR1I2 MTDH SEMA3E AURKB L1CAM TNFRSF1A TRIM8 PIK3C3
INSR CTSG RNF135 MMP16 NUAK2 PLAUR NT5C2 USP13 NBN HOPX MAPK8IP2 SLC27A3 RDX CHI3L1 WDTC1 APEX1 DNMT3A GSK3B GPR26 IL34 MSN GAST PAX6 HSPA1B CAVIN1
TINAGL1 MAPK14 F2 LILRB1 PRUNE2 GRAP2 EIF5B MCOLN1 CCT7 MGAT5 LGR6 PDCD1LG2 HOXA10 TET3 TUB TIGAR RAB3GAP1 POLD4 SCO1 RSU1 TUBB4A SIRT1 FOXP2 SIAH1 SIK1
HSPB8 CCDC6 GPR151 NFIB FRAT1 CRP DHX33 AHR FGFR3 FHL1 MYCN MMP19 CLCN3 RAC1 PIEZO1 MMRN1 SNAI2 ZBTB18 ALOX5 AGAP2 AHNAK VPS51 CTSS PHF14 TMEM59
CXCR1 MCL1 HSPA5 REST S1PR1 CDH11 CDKN1A CCNO C12orf75 CDKN1B CUL1 ERG DEGS1 COX7A2 POLE4 PARP1 CYP4B1 CLDN5 USP26 STC2 SERPINA3 MAOA DGKZ ZFHX4 ADAM19
VDAC1 RET MAGEA1 FGF2 S100A4 DUSP26 GOLPH3 FOXD1 PAFAH1B1 XAF1 CEP85L ARF4 BMPR1B BCAT2 ADRA1A ADARB1 ADD3 S100A8 RIOX2 PLP2 AGXT NR1D2 LAMC2 SMC1A WTAP
ATF6 MME GJA1 TTK MMP3 LOC102724428 YEATS4 DIAPH1 CEBPZ PATZ1 ADRA2B STK11 NAB2 GDF15 MRPL28 SLC6A8 CEACAM5 MXI1 CD63 CH25H CCND2 ASCC1 F10 CIC SMARCB1
FGF13 NEK2 HAVCR2 FLT1 MGAT1 CPEB4 ULBP1 ENDOG GLI1 SLC12A9 HOXC10 CRYZ PTPN11 GPR158 HELLS RPS6KB1 ISG20 SPHKAP NEFL RELN GABRA1 NANS DECR1 CDSN ECE1
CD226 STC1 AKAP1 ZFP36 ANGPTL4 GDE1 POLE GSN NFKB1 ZMYND11 PSAT1 TLR9 ITGA6 RCC2 CTNND1 HMGB3 HLA-C NFKBIZ OCRL H4C9 PMEPA1 SEMA3B NAA25 TNFSF4 CXCR2
MZB1 DDX6 MYBL2 AJUBA ORAI2 HOXC9 FLT3LG L2HGDH NOX4 USF1 NFE2L2 NOP2 ADAM23 AIMP2 NME2 CDC20 NLGN3 KLRC4-KLRK1 PPT1 TREM2 FOSL1 FAS SQSTM1 GHRH MAP2
ARHGEF7 IL4 ATP2A2 CD47 EGF STK17A CSE1L ADIPOQ SLC7A11 SLC52A2 EMX2 IL13 IL1A DNAJC5 ING5 GORASP1 ST8SIA1 FGFR4 EMP3 HDAC4 PRMT1 REG3A TAS2R38 LAMA5 TP53
THBS1 GOLGA4 RNASEH2A HNRNPL TNFAIP3 NSUN5 RPS3 ATG4B TCP1 TYROBP ITGB4 KDM5A HOXB5 KLF4 NRP2 IL4R CLEC18B POLD1 CD19 CBFA2T2 ALB CDC7 CDKN2B CHEK1 HOXA13
C1QTNF1 ROR2 MMP2 CASP7 TSC2 CAV2 FSD1 PCNA TNFRSF6B CADM1 ANXA7 H4C2 AKT1 LPAR3 PRL POLL DUSP1 MBTPS1 SMUG1 ARHGAP26 UBE2S LGALS8 ART1 WEE1 CLIC1
HNRNPA2B1 PLEC MTPAP ABCC3 TXN ABCC1 CDX2 CPT1A PAEP SSTR4 ATP1A1 PFN1 PDE12 RTEL1 MELK LEF1 WNT10B PIK3R1 TLCD3B CEP55 TSHZ3 KLRK1 ADCYAP1 HSPA1A TMED7-TICAM2
ANOS1 PTCH1 CASP8 FA2H PTBP3 RECQL EFNB3 AKT2 ANGPTL2 EMC6 CA12 BRAF FOXG1 MPP1 TYMS GAPDH HES1 BRD4 CSNK1E ST13 H2AX SLTM CAV1 APPL2 FZD6
SLN CHRM3 FST SLAMF1 CREBRF ADA CDK1 SLC7A7 TPTEP2-CSNK1E CD151 CD70 MLH1 PRKAR1A TUG1 AIF1 EZH2 RAD51B MUC4 CYP19A1 RBBP4 STMN3 HSPB2 RB1CC1 PIWIL1 PLXDC1
IGFBP7 S100A10 CCR1 DBI HSPG2 KLF8 DLGAP1 KDM6A OPRL1 MRC1 HMOX1 SNED1 RAP1A SRGAP1 EIF3B CDH13 MICAL2 CALM2 NEU1 PLAAT4 BMP1 CD274 MAGED4B PIK3CB SCYL1
UCN WNT5A ENPP1 LEP ARRB1 CRMP1 WNT3A LMNA ADM PPARA CYP27B1 MSH3 ARHGEF26 CSF2 RTL10 ETV2 NLK H3-3A ASAP1 PDLIM1 CTSD ITGA2 STAT5B BAX LRP6
CCK LIG4 CARD14 TNFSF13B SLC2A3 PSMG1 SPINT1 ATP23 ARHGEF28 ARHGEF11 DEK ERVW-1 VTN CD22 BCL2L2 KPNB1 SHPRH MMP15 MAGED4 CORO1C FERMT3 PRKCI LOC105371045 NMS SYNJ1
GBP1 NUDT21 TENT4B STAT3 TRPM7 ABO CAPG TCHP ANKRD36B MTRR HYOU1 SRPK1 NHERF1 ERCC2 KIF14 CCHCR1 TNFRSF13B CD200 DCTN6 DOCK1 BCAR1 MXD1 FADS2 FGL2 ROS1
NUP98 CEACAM3 MARCKS PIN1 PPARG IL16 BRS3 CXCL12 IL2RA NF2 E2F5 PEA15 NTS DOHH MAD1L1 CXCL6 JUNB PRIMA1 ID2 TESC JUN DAPK1 MYO1C TGFA TAX1BP3
LSS CDK6 CCN2 INSM1 IL18R1 POTEM GLUD2 IGF2BP2 FOLH1 ERBB4 AIMP1 PLK1 RAMP3 SKI PTPRT OXER1 CREB3 EIF3A COL11A2 IL22 ADGRB1 KIT PLAU RAN TGFB1
RPS15A NFIA SEMA3C GRK5 ADI1 DLL4 FZD4 CASP3 SLC7A13 TNFRSF10B ADGRE5 CTAG1A LCN2 NTRK1 MSLN TREH PLOD2 CCNB1 USP1 TET2 PDCD4 FOXP1 HSP90B1 RNF138 ST8SIA4
TGFBI YWHAZ CD44 SPG7 QKI DMBT1 CD38 BRD8 GLS CCL20 METAP2 USP48 DDR1 WLS DLX2 TIMP2 NCR2 BCL2L11 DUOXA1 ACACB BTC SYNJ2 GSTT1 TRPA1 MYL9
HGF DCN SERPINH1 KDM2B HSPA4 NEURL1 RBM14 MYT1L HDAC9 NR1I3 PTPN2 HDAC1 PRMT2 SARDH BACH1 XPO1 APLN CTSK G3BP1 TF PIK3R3 CDH2 RUNX1 APOE RND3
CLEC5A SKP2 RECQL4 YAP1 ETS1 CXCL14 SMAD2 BRCC3 SMARCAL1 NEK8 CXCR6 ATP5F1A MAF1 A1BG POU5F1 ACOT7 RACK1 GALNT14 NANOG CXCL9 SLC3A2 PHF20 PFKFB3 CASP1 SERPING1
RIN2 GKN1 C1QTNF8 ETS2 FGFR1 CD109 SMG1 IGF1 CDK3 NUP43 ESR2 GSC GLUL PAK4 ROBO1 ITGA4 SMARCA1 NOTCH2 ITGA10 TP73 TLE1 GRPR ZNF217 ASCL1 NIF3L1
PIAS3 SIRT2 SPAG9 VOPP1 RAD54L TSPAN8 TMEM18 KLF6 MNX1 PLEKHM2 VAMP8 LOX TP53I3 SLC26A3 CD276 FBXW7 CRK CX3CR1 SAT1 TMEM176A KRIT1 TLR4 FCGR2A ALKBH1 PLG
CDC42BPA SNRPN OXTR KDM1A NUCLEOLIN ANGPT4 SMAD4 RMDN3 SIX3 CAPN1 CHD4 VEGFC CYP46A1 HACD1 ATP6AP2 SPZ1 MAP3K11 CCR6 TERF2 BUB1 RAD51 DAB1 TES TUBA1B CLN3
NR0B2 XIAP EIF3M BTK TM7SF2 PMS2 DIO2 COX5B DNER EIF3E INPP5B CCNG2 SCNN1A PLPP1 GPD1 SPATA2 EBF3 USP5 ACP1 NELL2 TNFSF13 CD46 PLD2 PPP1CA GSR
EBP PTBP2 VEGFA CD9 HNRNPDL NAMPT EIF4E2 TBX2 JAG1 LAT CDS1 PDIK1L MIF PDAP1 LYN ATP7A PTGS2 ILK IFIH1 SIRT3 VCL NCK1 PRKAA1 DCTN4 LDLR
H3-3B EDNRA STIM1 PRKDC CD58 HM13 PAX5 MGMT SRSF3 PDGFRA IL22RA1 SLC22A3 RFX1 STIP1 FCGR2C VAT1 TERF1 C1D STAT2 HOXB7 MTSS1 DICER1 MDK APRT RNF123
DTX1 DAPK2 SREBF1 SGK1 FAAH PABPC1 PBK SDCBP RRAD CALCR EPN3 FRZB IFI27 P2RX7 TRPC6 ZEB2 NEK9 IL13RA2 ZNF436 DEFB126 ERRFI1 AGT MSC ACKR3 AQP4
CCL2 PPIA COL3A1 DCDC2 AIM2 TEK AJAP1 MET WNT2 ING4 DES EGR1 LCMT1 MPZL2 WIF1 CLTC CST3 WNK1 CIB1 UGCG TRIP6 SPARCL1 MC4R MYH2 MMP9
HSPB1 PSMD12 ACACA ADARB2 AR SOCS1 ALKBH5 SLC25A37 FKBP4 SNW1 CAMTA1 S100B FHL2 FOXN1 TRIM9 CPT1C ELAVL2 PTGFRN RECK PIK3CD ITGAM PPARGC1A ATG7 SERPINB1 WDR11
RIGI ANGPTL3 CD40 MEFV FAM107A GMFB NIBAN2 ZEB1 SEMA6A CD24 EGLN1 TMED7 FOCAD HPR MYT1 PPP1R2C FOXD4L4 HOXB8 SULT1A1 PRKAA2 RAC3 CDKN3 TUBB3 CCL18 IDUA
SLC12A2 SLC37A4 LRRC4 KCNH1 AKR1B1 RBPJ PCDH8 PRMT5 CHST15 MATK HNF1A CTNNA3 PRRT2 MSH2 GRM2 KIF5B EIF4E IARS1 GSTP1 HPCAL1 IGF2 BMAL1 PHF3 TMPRSS13 TFEB
MAP3K2 ZNF654 CASR DGKI PKMYT1 ALCAM DNM1L EDN1 MACF1 DVL3 F9 SOX17 SIRT6 BUB3 TCF4 STMN1 TRAF2 CCN3 KPNA2 TSC1 AXIN2 ACTG2 SOX1 ADGRE2 GNRHR
ZNRD2 MBP CBS ITGAV E2F2 TRIM27 HPGD JUND CP ATP1A3 DNM2 SAV1 PIK3R2 CXCR4 PDE1C YY1 ROCK1 POLK CSNK2A2 PDE4D SYP MRPS30 FMOD UHRF1 CRISPLD2
MSMB GML RNF41 EPHB2 RPS6 PCGF1 THEM4 CALM3 STING1 YWHAG SERPINB6 KIF4A UTRN LRIG3 BCAT1 NUCB2 PRELP PECAM1 AHSG RBL2 CDO1 MDM2 TICAM2 BTRC RMC1
CDK9 SRRM2 PLA2G4A GLI2 NOTCH3 SLC35F1 LIN28A RAC2 ECHS1 ALDH1A1 CBX3 LNPEP CIMAP3 USP15 NECTIN1 ASAP2 MAP4K4 TRPV2 ENG SOX7 PLPP3 MSX1 NELL1 GJA3 EIF2AK1
TENM1 PKD1 S100A1 BNIP3L CXCR3 E2F3 CHAF1A LCN1 LGMN CRTC2 HSF1 TBPL1 DBH CAST CBLL2 ITIH4 ST6GAL1 PPP1R1A SYT7 SYNM NDST1 KLRC3 GCLC GADL1 APC
F2R MARK2 IGSF8 CHD5 AURKA IGSF1 MTOR TNFRSF19 AREG MAP2K6 BACE1 PLK4 SNCA ULBP3 DRD5 MCRS1 TNS2 MPC1 PIP4K2A ARG2 TAAR1 GGCT SRRT PSMB4 CTBP1
TENT4A NFKBIA APLNR EPHA4 MTTP UBAP2L TOP1 ADGRL4 GINS3 XRCC1 VIM BCHE TIPE3 KYNU GPR42 HOXA9 SLC5A5 TMSB4X VSIG4 PIK3CA TFRC NES PTPRZ2 PTP4A3 JAG2
NOB1 SLC67A1 SUMO1 PROM1 MSI2 RMDN2 SOX5 AGR2 CEP350 CCT2 NRAS MCOLN2 CSF3 KHDRBS1 EIF4G2 PDCD6 GATA4 GDF2 OSM DIRAS1 BTG2 PTBP1 IFNG BCL2L2-PABPN1 TXNIP
PLXNA4 KCNJ3 CCRL2 VWF ELMO2 ECT2 CRISP2 SPINT2 ITGB8 FSCN1 DCX FCGR2B ATMIN HMMR PTK2 RPL17-C18orf32 CTLA4 CNBP POSTN CD33 JAK2 DPYSL5 LPAR2 FGF9 ADGRB3
NFATC2 MGP MERTK PROCR ARHGAP1 RAD18 TRIB2 PDGFB CFTR SP100 TERT RARG GRIA1 HLA-DRA PSMD9 KIR2DS2 NRG1 CRLF3 APLP2 NDN ADGRA2 KIF3A IRS2 KCNH2 TACR1
EBI3 GPR65 HSP90AA1 ACSS2 CCR3 AKT1S1 BCL3 SNAI1 GATA3 ANP32B IGFBP3 SLC20A1 F3 PANK2 KMT2B CD69 TUBGCP3 IL2 IQGAP1 BRD2 BATF2 TRIM45 DRAM1 POLDIP2 MIP
ADGRE3 SFRP1 PHLDB1 SERPINF1 CRH TPM3 NLRP2 SPHK1 CXADR ACTB TSPO SLC8A2 BDKRB1 IDH1 TMEM71 FUT4 FZD7 CSAD AXL MST1 ABL1 ATP5F1B ICAM1 SMARCA4 EPS8
PAM DEPP1 GGPS1 VCP ADGRG1 PTK2B FHL5 RANBP2 GRP SMR3B USP7 FOXP3 RPS6KA3 TAFAZZIN IRS1 SMN2 NAPSA ATAD2B PFKFB4 NR4A1 TYMP HOXA11 YBX1 FBLN7 HHAT
MT-CO2 CAMKMT METTL3 CSPG4 CTNNA1 SMN1 TIMP4 SLC12A4 EIF2AK4 SMO ASIC3 AZIN2 EPAS1 TSPAN31 CRYAB ANG TOP2A AEBP1 ZMIZ1 IL1B IGFBP2 EPHA2 MAP3K1 P4HB ACTN4
CALCRL HBEGF EPHA1 SRC BMP2 SEMA3A DPF2 LHFPL3 HOXB1 MYBPH LRIG2 CTSL TRAF6 CREB1 PTPRZ1 DIP2A FLT4 NOS2 GNRH1 ACTL8 TNFRSF11A PCLAF SSBP2 WNK2 H4C11
ELF4 CALR TYK2 CXCL8 ROBO3 SOCS3 IFNB1 GPM6B PHF19 SNAI3 PRODH ALG2 S100A11 PDK1 SORT1 SLC9A1 LY96 MAP1LC3B CTH MACC1 HDAC5 SMARCA2 SLCO6A1 SOX2 CTSB
BIRC3 MST1R SRGN DPP3 TGFBR2 RASGRF1 CDKL1 IGFBP4 PGF SLC4A1 ARR3 PIM3 PTPN6 PITX1 DKK1 LAMA2 LRG1 GATA5 TBC1D9 MAPKAP1 THY1 FOXA1 SEMA3D IDO1 PRKD2
CMA1 AHSA1 CCL11 AVEN SAA1 ITGB5 CCNE1 ABCA1 XRCC3 SWAP70 CA9 MPC2 MMP14 HNRNPC SERPINI1 DYRK1A COX8A IL21 NRP1 IRF1 GDNF CCL8 GCLM PROX1 NDRG2
ARF1 BCL2L12 ALDH3A1 HOXD10 SPRY1 ABCB6 IGFBP6 PPIF SERPINE1 FANCA DHCR24 TNFSF14 ATP7B BSG VDR NME3 H4C3 ERCC1 VPS11 BRCA1 ABCC8 APOA1 ITSN1 HEPACAM ASL
SMAD1 RPS27 SKA1 LRIG1 SLC15A3 DPP4 MPST EREG HLA-E NEDD8 TRPV1 VTCN1 BCL2A1 PSG2 SLC1A5 CNP FOXK1 MIB1 FOXC2 HMGB1 HGFAC SOX4 CYC1 DCT ESR1
SCAP NOVA1 NOTCH1 NNMT CCNA2 GPI LMLN CYP2B6 CD93 PRKN ARHGAP24 E2F6 RFC4 CD68 TERF2IP VEGFD COMMD3-BMI1 MCTS1 DOCK7 ITGA2B ATM CAT OCA2 OPTN KRAS
TXLNA CASP2 VANGL2 SLC1A1 LRP1 MIIP TRIM14 NINJ1 CHD7 ESD CHEK2 LCP2 NUMB SLC38A1 AQP8 PTPN3 ADAM12 RNASE3 SORBS1 TNKS ORAI1 PPID PTPN1 NMI RPS15
PDCD10 SCO2 PCBP2 GABPB1 PTEN SOX9 HNRNPU SIGLEC9 ANO6 GABPA MAP2K3 TGM2 STAT6 IRF9 AXIN1 GRIA2 H4C12 ATRX FOXO3 RNF168 SOS1 DLD WIPF3 OSMR ATP1B2
CXCL10 IL10 TNF ADAM10 TP53BP1 PPP2R5E MIA CDH19 HHIP TNFSF12-TNFSF13 GOPC FOXO1 MKI67 RIPK1 ALDH1A3 GRN FZD2 GPR37L1 SLC16A4 NCAM1 CDK4 CSF1R BAK1 BHLHE41 GAL
PIM1 NUPR1 COL4A1 FEZF2 PSD ERBB3 RCAN1 CDC42 RWDD3 HPSE VCAM1 USP3 PPP1R1B MAOB MPRIP KDM6B NEU3 SOX11 NOX1 SLC18A1 LIF HMGA2 NR2F2 ID1 MFAP1
RIPK2 NTSR1 KMT2A BCR HAX1 PLCB1 POU1F1 ENTPD1 ERVFRD-1 CTAG1B RAI14 GCH1 APAF1 SOHLH1 DGKA PID1 ARHGAP21 SPARC MARK4 POLR1C PKD2L1 H4C1 TDP1 HEY1 XRCC6
IL24 NEU4 ALDH7A1 USP4 TNFSF10 PUM2 CD28 ARG1 TIMP3 BEX2 FASLG GK5 PRDX1 TFAM BAG3 CCND3 CXCL16 ASPG NAA30 ANGPT1 MDM4 MAPK1 MAPK3 SETD2 SOX3
FUS FSTL1 CFLAR CCT6A SPP1 UPRT DOCK9 CMTM3 NFAT5 EDN3 MUC13 G6PC1 SHC1 POLG2 STAT1 CNR1 ZFP57 TRIM3 PRKCA CCR10 POMGNT1 FECH ARHGEF2 ERAP1 NTN1
BCL6 PTPN14 MAPK9 TAT ASIC1 F2RL1 COX5A NDRG1 CDKN2A SLC17A7 MMP12 NFATC1 SEC61G EGFR SP1 SPAG4 TSGA13 SH3GL3 IGF1R DSTN PKM TACC3 SLC7A5 VAV3 CFH
ARL4C SRL TCFL5 CCL4 FYN UPF1 FAT1 PHLPP1 MSH6 CAPN2 PDGFRB LGR5 MMP28 MAK16 BRCA2 TNFRSF12A TARDBP SLC22A8 STEAP3 KAT5 CCN1 PML H4C5 RHBDD1 ITGA7
REN DAXX IRF5 AQP9 PDK4 PPP1R1C SLC3A1 ATR ADAMTS4 MTAP TDO2 NOS3 SART1 CDK7 RHOC RIOK1 BRMS1L PDLIM5 RARA DCHS1 TRIOBP ATF5 NQO1 ASS1 DPF1
GLS2 HOXC6 RIOK2 RNF19A MALT1 MSI1 PRMT8 PSMB9 PDPN PKD2 KAT8 MPEG1 CCND1 NKD1 BMX DENR IL17A IRF3 POU2F1 F11R TGM5 PDK3 CDK5 CMTM1 ITGA9
PAK1 FOSB ESRRB INPP5K AIFM1 PFKM REV3L TEAD1 MAP1B RNMT B3GAT1 ALK INA LAPTM4B MMP1 NEIL3 ADAMTS5 PRKCE PI15 FBXO16 FLNB H4C16 PVR TUSC2 FOXM1
CPOX ENPEP HDAC7 ID4 SLC16A1 FBP1 ELN ERN1 CASP9 FABP5 TPR BCL2L1 DUSP6 EIF2AK3 KLF9 STPG4 CAP1 TRPM2 WNT7B MRGPRX3 SNAPC2 MPL SLC38A5 MAP2K1 ETV4
HJURP FTO KMT2D DIABLO DOCK4 GHRHR CTHRC1 EZR PGK1 POTEF CCR5 TRIM28 SGSM3 RAF1 DLC1 GAB1 IL17B CLDN4 BBC3 S100A9 MAZ ANO1 ARFGEF2 GLI3 CHL1
ASAH1 AFDN SLC38A3 H4C15 ERBB2 CEBPB WT1 PFKFB2 NUSAP1 ANKS4B TNFRSF10C CD3D CCL5 PHF6 HMGB2 ACE CMYA5 PRAP1 FZD10 ELOVL2 EIF2AK2 EDNRB TCTN1 ASIC4 HOXB2
RIPK3 UQCRFS1 PDE4A OPCML ARFGEF1 PDCD1 TIMP1 RYBP CYP2E1 IL31RA PCSK6 DNMT1 EMP2 RBMS3 HSPB3 KDR PTHLH CSNK2A1 CUX1 ACAT1 CHSY1 HOXB13 DIO1 HTR7 CD1C
MED25 RAP1B HDAC6 GJB6 SERP1 SLFN5 CDH5 H4C13 FEN1 ANXA2 CTCF HLA-G TWIST1 RABGEF1 FN1 RPL5 RALBP1 ASPM LEPR LRP1B SLC12A3 NEDD9 IKBKB PIK3CG ELK1
GOLM1 LGI1 DPYSL2 H4C6 CBX7 MARCKSL1 PTF1A TACSTD2 ING1 ACTBL2 PTPA HSDL2 HOXB3 CALM1 TPP1 BMP4 OPRM1 PTGS1 HPGDS MRGPRX4 EPO SPPL3 PTN TRAP1 ARNT2
IMMP2L IFNA1 TNN BHLHE40 RMDN1 OLIG2 GPRC6A NPM1 RND1 CDK20 CDK2 EP300 SFRP4 NOS1 FPR1 TEP1 SMAD3 PXN IL1RN WIPF1 FREM2 TGFB2 CYB561 SOD2 ACTC1
CCT5 SNRPB IL15 NOP53 ANXA5 MBD2 PNO1 LGALS3 KCNH8 MYB SLC5A2 GSTK1 E2F1 JMJD6 SALL4 NPPA SIRT5 KIF5C HOXB9 CLU EXO1 CLK2 RAB40B SLC16A3 SETMAR
EXOSC3 ZHX1 TMPO DIAPH3 RPL36A IL6 GLIS2 MARCHF9 CD99 COL18A1 SPAST PDXP BECN1 NR2E1 MUL1 FAP BCL2L13 HOXB4 FTL CDC25A SUZ12 HBP1 WWTR1 SHC3 ALKBH2
CPEB1 LZTR1 PAX7 TNC PPP1R15A SLURP1 RTKN CD86 PNP VEGFB CRIPTO PRKCB BDNF WWOX RARRES2 DAAM1 C4BPA PPP1R12C NCR1 NT5E PRKAB1 AKT3 SESN2 FSD1L SST
PNOC SCG5 RPL17 DHPS ATG5 TLR1 AMOTL2 BMI1 KAT2B DDIT3 ZNHIT2 SUGP1 PIWIL4 IMPDH2 TRIM48 LAG3 BCL2 FTH1 SPHK2 MAP2K7 ADAM17 RASA1 SELP FDXR HAUS5
TRH SLC2A1 BAALC NOX5 HSPA8 PLXNA2 NECTIN4 SEPTIN14 API5 PYCARD MCAT SEPTIN7 VIPR1 CAD LGALS1 FHIT USP9X NAP1L1

Set: Adult Glioblastoma
Link: https://www.disgenet.org/browser/0/1/0/C0278878
